M_d2, Blood
Homo sapiens, singleCellBase

Papers: Somatic mutations and cell identity linked by Genotyping of Transcriptomes
Tissue: Blood

Markers, PMID 31270458 (1):
AZU1
